Transcription factor: Esrrb (estrogen related receptor, beta) (part 1 of 5)
Species: Mus musculus
Database: UniBind robust binding sites
Method: ChIP-seq peaks with a well-placed motif match, within 1000 bases of a transcription start site; from most of the collection's experiments

Genes with a site, most supported first (13192):
Lypla1, Gm37988, Cabcoco1, Sdha, Ccdc127, Ndufb4, Hemk2, Haus1, Atp5f1a, Esrra, Dnaaf9, B4galt5, ENSMUSG00000097299, ENSMUSG00000097539, Tomm5, Micos10, Wdfy3, ENSMUSG00000106492, Sh2b1, Cend1, ENSMUSG00000087538, Zmat5, Uqcr10, ENSMUSG00000078706, Mllt6,
Slc25a39, Gjc1, Dhrs7l, Gm35413, Atg10, Gm49091, Aco2, Phf5a, Trap1, Tmem191, Atp5pf, Mpc1, Alkbh7, Rnf125, Got1, Atp5f1c, Kin, Fubp3, Atp5mc3, Gpcpd1, Mir7003, Prex1, Mynn, Smg5, ENSMUSG00000087610,
ENSMUSG00000097620, Eno1, ENSMUSG00000097877, Spp1, Gm42793, Wsb2, 2310069B03Rik, Etfrf1, Dnai7, Rdh13, Brsk1, Mypop, ENSMUSG00000097509, Gm29683, Abhd17c, 4930543E12Rik, Aldoa, Tlcd3b, ENSMUSG00000109104, Gm16201, Triml2, Mpv17l2, Got2, Gm22827, Tubb3,
Idh3a, Vps13c, Myo5a, Gm33460, Mobp, Bard1, Igfbp2, Slc4a3, Tmem177, Tex50, Atp5f1b, ENSMUSG00000111947, Ogdh, Ppia, ENSMUSG00000087474, Arf1, Rap1gap2, Myo18a, Gm25867, Gm53036, Asb16, Sumo2, Dnajc27, Id2, H1f2,
Gmnn, Gm48287, Cfap20dc, 4930455B14Rik, Dph3, Oxnad1, Gm49256, Vwa8, Commd5, Zfp148, 1700007L15Rik, Cox17, ENSMUSG00000095464, Tmem39a, Brwd1, ENSMUSG00000117289, Hagh, Fahd1, Ly6g6e, Aars2, 1600014C23Rik, F630040K05Rik, Safb, Akain1, ENSMUSG00000096988,
Gm41609, 1700116H05Rik, Impa2, Mtch2, Ckmt1, ENSMUSG00000103532, Src, Ndufb5, Mrpl47, Gm4349, Cmpk1, Gm24045, Pabpc4, Rcc1, Gm17300, Pafah2, Gm43566, Ppp1cb, ENSMUSG00000107125, Gtf2ird1, Gm42882, Nyap1, Pdk4, Gapdh, Tm7sf3,
Cyp2s1, Gm46015, Fbxo17, Klk1, Gm44950, Tlnrd1, Folr1, Sirt3, Psmd13, Gm44797, Palld, Kxd1, 4930461G14Rik, Cep70, ENSMUSG00000099491, Xirp1, Sacm1l, Gm28785, Aamp, Pnkd, Gm28942, Rnasel, C230024C17Rik, ENSMUSG00000102246, Sgk1,
Mtres1, 1110002J07Rik, Gm26576, Hacl2, Snord59a, Hspa4, Shmt1, 2410006H16Rik, Cluh, Rpa1, Smyd4, Wsb1, B230206L02Rik, Grn, Rnf213, Hectd1, Cfl2, ENSMUSG00000113209, Ahsa1, Vipas39, ENSMUSG00000106561, Ankrd9, Acot13, Tdp2, Gm46411,
Snx18, Arl15, ENSMUSG00000115209, Gm49130, Dmtn, ENSMUSG00000087221, Osr2, Oplah, Dmc1, Parvb, Cerk, ENSMUSG00000086424, Nfe2, Snx29, Tfrc, Rabl3, Gtf2e1, Atp5po, ENSMUSG00000087190, Mcrip2, ENSMUSG00000094969, Gm50050, Gm50051, H2-T13, Ndufs8,
Cox8a, Fxn, As3mt, Dennd10, Gm24340, Med19, Tmx2, Gm28635, Emc4, Gdap1l1, Gm14258, Atp5f1e, Gm38324, Msto1, Acadm, Runx1t1, Mycbp, ENSMUSG00000054304, Stmn1, ENSMUSG00000092812, Nadk, Abcb8, Depdc5, Rbm47, Gm26725,
Atp10d, Gm28865, Mthfd2l, Ephb4, Pcolce, Wipi2, ENSMUSG00000102373, A430078I02Rik, Aicda, Pex5, Clec2d, Ppp5c, Bcl3, Nfkbid, Garin5a, Gm44969, Sema4b, 1600010M07Rik, Gde1, Nadsyn1, Dhcr7, Zmat4, 1190028D05Rik, Gm48853, Prmt2ip,
Gm36033, Slc25a5, Cox7b, Lactb2, ENSMUSG00000102766, Dner, Mir5126, F730311O21Rik, Gm24086, Ankrd45, Gm37177, Gm38155, C330004P14Rik, Snx3, Gm18777, BC025920, Sycp3, Rab21, ENSMUSG00000112301, Gm47972, Gm11962, Rai1, Cox10, ENSMUSG00000087497, Adap2os,
Ppm1d, C030037D09Rik, Hlf, Ghdc, LOC115487808, 1810010H24Rik, Rdh14, Kcns3, Tmem179, H2ac12, ENSMUSG00000104608, Fam120a, Card19, Lman2, Cox7c, Cd180, Camk2g, Gm30108, Tep1, Gm26782, Zftraf1, Gm49490, Rtl6, Atf1, Cpped1,
Gabpa, Gm49926, Lix1, Mettl26, Snord52, Foxn2, Ldlrad4, Ccdc68, Rbm14, Gm21992, Fkbp2, Cpeb3, Etl4, Arl5a, A430018G15Rik, Cers6, ENSMUSG00000082152, Gm13881, Oip5os1, Zfp106, Trpm7, Ndufaf5, Esf1, Rbm39, Mtg2,
Slco4a1, Mir8120, Bola1, H2ac21, Gm15444, Fnbp1l, Gm15540, Nfx1, Tesk1, Frmpd1, Tmeff1, ENSMUSG00000087614, Cc2d1b, Gm12743, Rps8, Gm26330, Snord55, Ppcs, Zmynd12, Nfyc, Epb41, Rsrp1, Usp48, Gm13029, Hspb7,
Rnf4, Smim20, Lhfpl7, Rab35, 1110006O24Rik, Clip1, Gm43797, 2210417A02Rik, Calu, Fmc1, Rny3, Mat2a, Slc6a6, Jagn1, Gm43934, Gm9567, Eid2b, Nphs1os, Ccne1, Trim34a, Gm44763, Slc5a11, Edrf1, Gm45075, Mcph1,
Adgra2, ENSMUSG00000064926, Nlrc5, Gm45725, Cmc2, Cenpn, Zfp1006, Mrpl4, Atg4d, ENSMUSG00000111504, Tlcd5, Atp5mg, ENSMUSG00000111082, Cox5a, Islr2, Rbpms2, Snap91, Wdr82, Uqcrc1, Shisa5, Ccdc13, Pcmtd1, Lmbrd1, Kansl3, ENSMUSG00000077884,
Ccnyl1, 2810408I11Rik, Mff, ENSMUSG00000097564, Steap3, Shcbp1l, Cryzl2, Mpz, Sdhc, Gm38245, ENSMUSG00000089158, ENSMUSG00000092051, Nrbf2, Gstt2, Chchd10, Gm35721, Ric8b, Gm11992, Sun3, ENSMUSG00000083655, Canx, Prop1, Slc22a5, ENSMUSG00000084522, Rabep1,
Rpl23a, Msi2, Cox11, Rsad1, Krt222, ENSMUSG00000085651, Platr19, Kcnf1, Gm49326, Gm9229, Nin, Entpd5, ENSMUSG00000088403, 3300002A11Rik, Atp5mj, Mrs2, Tmem170b, Unc5a, D730050B12Rik, Exoc3, ENSMUSG00000112964, Gm49564, Fhit, Vcl, Ppif,
ENSMUSG00000087756, Ccnb1ip1, ENSMUSG00000115312, Gm5464, Slc39a14, ENSMUSG00000095311, Rimoc1, Gm2093, Amacr, Cox6c, ENSMUSG00000095792, Cyrib, Ndufa6, Samm50, Muc19, Dip2b, Krt79, Gm49432, Rrn3, Smbd1, Hspbap1, Fam162a, Mix23, Lsamp, Abhd10,
Htr1f, Akap8, H2-M5, Gm9104, Cox7a2l, Hspa9, Pura, Mppe1, Gm26202, Slc29a2, Eif1ad, Banf1, Malat1, Gm50198, Rasgrp2, Naa40, Taf6l, Fads1, Pank1, Arl5b, Nsun6, Dync2i2, Fastkd1, Gm11084, Dgkz,
Bub1b, Cst3, Bpifb5, Trp53inp2, Ndrg3, Spint4, Prelid3b, Gm43672, Etfdh, 4930579G24Rik, Pmf1, Pbxip1, Them4, Rprd2, BC028528, Magi3, Dram2, Cept1, 8030451A03Rik, Prkaa2, Atpaf1, ENSMUSG00000086417, Smap2, Zdhhc18, Asap3,
ENSMUSG00000048406, Fbxo44, Tardbp, Slc35e2, ENSMUSG00000107220, Slc75a1, Rfc1, Nipal1, 1700069L16Rik, Gm13828, Eif4h, ENSMUSG00000094372, Sun1, Gna12, ENSMUSG00000098039, Atp5mf, Zfp655, Flt3, Serbp1, Immt, Gm44771, St3gal5, Tmsb10, Hmces, Gm26636,
4930512J16Rik, Tafa4, Tatdn2, Gm5112, Prmt8, Mansc1, Ldhb, Mir290a, Ttyh1, ENSMUSG00000109724, Gm45315, Lncob1, Tomm40, Gmfg, Gm10640, 1700028J19Rik, Gm36864, Emc10, Slc6a16, Grwd1, ENSMUSG00000110020, Ipo7, ENSMUSG00000064429, Slc25a4, Haus8,
Siah1a, ENSMUSG00000074178, Dok4, Cenpt, ENSMUSG00000110494, Galnt2, Srpra, Foxred1, ENSMUSG00000056418, Ackr4, Aste1, Nek11, Amt, Csrnp1, Gk, Magt1, Arhgef4, Smim39, Hs6st1, Inpp5d, Tmem37, Ccnt2, 2900009J06Rik, ENSMUSG00000097988, Kif21b,
Gm15850, ENSMUSG00000097448, Gm26685, Gm32569, Mir6347, 4930405J17Rik, Taar2, Gm31562, Afg1l, Psap, Gm49454, Bicc1, Hcn2, Actr6, Ndufa12, Mrpl42, Zdhhc17, Arhgap9, ENSMUSG00000085035, ENSMUSG00000077621, Acsl6, Gm24143, Gm12332, Dhx40, Akap1,
Coil, Stxbp4, Thra, Cdc6, ENSMUSG00000065944, Dusp3, Slc39a11, Slc25a19, Gpr68, Gtpbp4, Gm48706, Gm29458, Susd3, Iars1, ENSMUSG00000097399, Isca1, ENSMUSG00000089875, Cdc14b, 1810034E14Rik, Gm48170, 9330111N05Rik, Gm4211, ENSMUSG00000114937, Gm48005, Sftpd,
ENSMUSG00000097927, Clybl, Gm8174, Zfat, Khdrbs3, ENSMUSG00000101132, Gm37042, Arhgap39, Gm35933, ENSMUSG00000116041, Scn8a, Txndc11, Lmln, Heg1, Naa50, Atp6v1a, Sod2, Tedc2, Wfikkn1, Ilrun, Tcp11, Gm50238, ENSMUSG00000097714, Stk38, Srsf3,
Gm16196, Gm50102, Ddx39b, Slc22a7, Mpnd, Ndufa11, Vmac, Ppp4r1, Ndufv2, Crem, Osbpl1a, Kctd1, Gm16558, Gm50405, ENSMUSG00000086607, Cdk2ap2, Dnajc4, Plce1, Hells, Gm32492, Rbm17, Msrb2, ENSMUSG00000078061, Lnpk, ENSMUSG00000087205,
Mtx2, Gm13780, Prdm11, Kif18a, Tmem87a, Ganc, Map1a, ENSMUSG00000087767, Ap5s1, ENSMUSG00000001768, ENSMUSG00000083964, Nrsn2, Cbfa2t2, ENSMUSG00000109877, Sys1, Zfp64, Osbpl2, Pag1, ENSMUSG00000065361, ENSMUSG00000102505, Gm42476, Mir7011, Gm16048, Mrps21, C920021L13Rik,
Ttf2, Prmt6, Frrs1, Gm42929, ENSMUSG00000080330, Ca8, Ttpa, ENSMUSG00000085654, Dnajc25, Dennd4c, Mier1, Dnai4, Gm12746, Rad54l, St3gal3, Cdc20, Gm12926, 2610028E06Rik, Mrps15, Srsf4, Tmco4, Nbl1, Sdhb, Fblim1, Zfp933,
ENSMUSG00000098903, Gm2420, Gm43705, ENSMUSG00000093029, Cwh43, Cplx1, Grk3, Acads, Coq5, Gm13832, Drc10, Tpcn1, Gm42656, Pitpnm2, Nipsnap2, Gpr12, Gm42883, ENSMUSG00000108207, Uspl1, Mm2pr, Gm43332, Gmfg-ps, Tmem106b, Mkrn1, Gm10244,
Gm7932, Znrf2, Smyd5, Gm17797, Tmf1, Emc3, Fancd2, Gm43912, Foxm1, Ybx3, Gm15779, Pnma8b, Apoc1, Gm16175, Irgq, Gm53033, Sipa1l3, Uba2, Gm2381, Lin7b, ENSMUSG00000093212, Stard5, Gm16638, Fzd4, ENSMUSG00000054061,
Rrm1, Smg1, 4930583K01Rik, Zkscan2, Btbd16, ENSMUSG00000050189, Gm44546, Ifitm10, Kcnq1ot1, Gm37364, Coprs, Kcnn1, ENSMUSG00000020887, Med26, Gadd45gip1, Dhps, Mt3, ENSMUSG00000054069, Gm48716, ENSMUSG00000111189, Arhgef12, Dixdc1, 2010007H06Rik, Pou2af3, ENSMUSG00000102097,
1700102P08Rik, Trak1, Pabir2, Pcyt1b, Ogt, Rb1cc1, ENSMUSG00000090031, Prdm14, Gm28287, Gm37335, Cnnm4, Akap19, Rpe, Thap4, ENSMUSG00000101952, Celrr, Ppp1r12b, Tada1, Rgs5, Tomm40l, ENSMUSG00000103983, Dedd, Gm36937, 4930527J03Rik, Trp53bp2,
ENSMUSG00000073482, Spata17, Gpatch2, Rmnd1, Dcph1, Mtrf1l, Nhsl1, Rsph4a, Pbld2, Mypn, Gm33035, Gm48023, Dip2a, Sbno2, Efna2, Oaz1, Uqcc6, LOC118567817, Csrp2, Mdm2, Rxylt1, Mbd6, ENSMUSG00000092593, Or9r3, Aftph,
ENSMUSG00000088010, Anxa6, Slc36a3os, Pld6, Mief2, Mir5100, Tmem11, Ntn1, Rnf227, Aspa, Crk, Cltc, Ppm1e, Gm23507, Scpep1os, Spag9, Kpnb1, Lasp1, Psmc3ip, Dhx8, ENSMUSG00000054418, 0610009L18Rik, Actg1, Gm48532, Ifrd1,
Actr10, Timm9, 2700049A03Rik, Gm22004, Gm40909, ENSMUSG00000100760, Dtnbp1, Rnf44, Gm48795, Gm53045, Slc9a3, Gm47467, Tmem161b, A230107N01Rik, ENSMUSG00000089972, Mast4, Pde4d, Plk2, Nr1d2, Ogdhl, Sh2d4b, Ero1a, ENSMUSG00000115702, Dpys, Cyc1,
1700025B11Rik, Pvalb, Gm17546, Gm49506, ENSMUSG00000087397, Tuba1a, Gm49450, Map3k12, Nlrc3, Dnaja3, Clec16a, ENSMUSG00000115911, Bmerb1, Ifitm7, Klhl24, Crygs, St6gal1, BC106179, Itgb5, Dppa2, Gbe1, Paxbp1, Gm15971, Gm34684, Gm5165,
Ube2i, Pigq, Gm49803, Marchf2, Sgo1, Sh3gl1, Cebpz, Ndufaf7, Stpg4, Gm26612, Gprasp3, Ttc39c, Gm6052, ENSMUSG00000102827, Htr4, Gm50119, Cpt1a, Pcx, Patl1, Pcgf5, ENSMUSG00000118335, Blnk, Pgam1, Xpnpep1, Phyh,
Fbh1, Tprn, Ubac1, Nacc2, 9330198N18Rik, Strbp, Cacnb4, 5330411J11Rik, Gm13580, Rbms1, Cobll1, ENSMUSG00000086881, Pdk1, Ttn, Tfpi, Timm10, ENSMUSG00000087018, Snord3b-ps2, ENSMUSG00000087528, Nop56, Snord110, ENSMUSG00000082985, Slc23a2, Gm14051, ENSMUSG00000093306,
Dhx35, Lpin3, Gm16751, Ywhab, Gm14235, ENSMUSG00000078872, ENSMUSG00000098051, Col20a1, Nceh1, Mfn1, Gm42751, Gmps, ENSMUSG00000103620, Gm42568, ENSMUSG00000102677, Gm35584, Nmd3, Pdcd10, Gask1b, Trim2, Iqgap3, Arhgef2, ENSMUSG00000093390, Mtx1, Efna4,
ENSMUSG00000097004, Tpm3, Pi4kb, Acp6, Chd1l, Gm43075, Atxn7l2, Gm43097, ENSMUSG00000106125, A530020G20Rik, Gm23196, Lrrc7, Gm11780, Galt, ENSMUSG00000083417, ENSMUSG00000102880, Tmem268, Kank4, Dnajc6, Gm12797, 9630013D21Rik, E330017L17Rik, ENSMUSG00000070717, Crybg2, C1qa,
Zbtb40, Ccnl2, Crmp1, Pdcl2, 4930432L08Rik, Bmp2k, Gm9484, Hsd17b11, ENSMUSG00000095052, Btbd8, Sart3, Iscu, P2rx4, Mrm2, Nudt1, Cyth3, Pon3, Stra8, Gm26008, Ppm1k, Gm1070, Hk2, Gm44386, Gm44307, Atp2b2,
A2m, Clec12b, Zfp787, Crxos, Gm44659, Fbxo27, Zfp74, Gpi1, Uri1, Mir7051, Myh14, Rps11, Tmem143, Syngr4, Anpep, 4933406J10Rik, Ccdc83, Ndufc2, Coq7, Cd209f, Cln8, Gm45335, ENSMUSG00000110661, Gm45711, Cmtm1,
Tmem231, Clmb, ENSMUSG00000111330, Acp5, Siae, Spa17, Hspa8, Gm35835, Pou2f3, Abcg4, Fxyd2, Sdhd, Timm8b, Etfa, Cspg4, Cimap1c, Rplp1, Fam81a, Tex9, Gm20509, Khdc3, Snhg5, Plscr2, U2surp, Gm28424,
Gm5372, Poc1a, Gm49209, Map4, Cdk16, ENSMUSG00000093206, F8, Fundc2, Mageb16, Nr0b1, Trpa1, Il1r1, Clk1, ENSMUSG00000103215, Cryga, Map2, Gm16582, Abcb6, Gm29187, Cab39, Ppip5k2, Gm29456, ENSMUSG00000101179, Chit1, Timm17a,
Lamc2, Slc19a2, Gm37559, Styxl2, Mgst3, B4galt3, Igsf8, Cox20, Lin9, Nek2, Gm38037, Akap12, Gm40614, ENSMUSG00000111877, ENSMUSG00000111665, Cd164, Qrsl1, Rtn4ip1, Tbc1d32, Ccar1, Rsph14, Midn, Rps15, Gm47599, Gm34921,
Gm15666, Gm40765, Ppm1h, Apof, Cs, Gal3st1, Osm, Pgam2, Nudcd3, A730071L15Rik, Adcy1, Cct4, Gm23109, Nsg2, ENSMUSG00000073052, Spem3, Zfp3, Gm15893, Skap1, ENSMUSG00000075586, ENSMUSG00000098992, Rapgefl1, Cdc42ep4, ENSMUSG00000085548, Npb,
Gm48525, Gm7008, Mir1938, Pnpla8, Gm47096, Fkbp3, Gm31447, Gm40474, Clmn, Syne3, Gm48010, C230035I16Rik, Ppp1r3g, Hivep1, Sirt5, Nup153, Hrh2, Gm40968, Gm40983, Irx4, Adgrv1, Fam169a, Hexb, Ptcd2, Mrps27,
Elovl7, Mir1904, ENSMUSG00000072723, Gm26661, Sec24c, Comtd1, A430057M04Rik, Rps24, ENSMUSG00000114288, Mapk8, Gm49364, Zmym2, Fgf9, 4930449E01Rik, Gm10250, Ctnnd2, Gm48926, Tnrc6b, Cyp2d22, Prpf40b, Gm49478, Krt87, Tarbp2, Mgrn1, Snap29,
Pi4ka, Crkl, Abcc5, Gm49607, Etv5, Bdh1, Gm15743, Drd3, ENSMUSG00000102101, Chaf1b, 4930517M08Rik, Synj2, Gm33086, Tbc1d24, E4f1, Bnip1, Nudt3, ENSMUSG00000086485, Tmem217b, Ephx3, ENSMUSG00000092317, Pex39, Cimip3, Gm50461, Zfp119b,
Gm26005, Mapre2, Map3k2, ENSMUSG00000091842, Ube2d2a, Tcerg1, Pias2, Myrf, Kank1, ENSMUSG00000097740, Skida1, ENSMUSG00000083777, Tmem250, Swi5, Hspa5, Rabepk, ENSMUSG00000106994, Gm13551, Slc25a12, ENSMUSG00000089015, Pde11a, Slc43a1, Kbtbd4, Ndufs3, Ptpmt1,
ENSMUSG00000091037, ENSMUSG00000082379, Rad51, Spint1, Itpka, Gm25857, A730036I17Rik, Gm36967, Tcf15, ENSMUSG00000089499, Dsn1, Snhg17, Ralgapb, ENSMUSG00000088226, Ctsa, Neurl2, Gm11465, Arfgef2, Dok5, Kcnmb2, Gfm1, Schip1, 4921511C10Rik, ENSMUSG00000093226, Dclk2,
Gm22027, Gm42938, Sike1, Slc6a17, Gm43438, Gm43157, Cenpe, Cisd2, Eif4e, Mir1956, Bmpr1b, Kyat3, Rps20, Dnajb5, Gne, Mir6402, Plaa, Btf3l4, Dmbx1, Zfp691, Macf1, Nhsl3, Cep85, Mtor, Rsbn1l,
ENSMUSG00000105032, Gm9924, Gm43509, ENSMUSG00000093780, C330024D21Rik, ENSMUSG00000106900, ENSMUSG00000072852, ENSMUSG00000106028, ENSMUSG00000094409, Atxn2, Kmt5a, Chchd2, Rabgef1, Ywhag, Gm36266, Gpc2, Stag3, Gm43720, Gm15709, Gm25091, Gm23202, Tex26, Chchd3, Or2f1b, ENSMUSG00000087766,
AI854703, Gimap9, Hoxa5, Particl, Gm37736, Mrps25, Gm44100, Efcab12, Rasgef1a, Phc1, ENSMUSG00000067344, Gm45069, Pglyrp1, Sptbn4, Zfp850, Psmc4, Yif1b, Zfp27, Mir7668, Zfp146, Gm5113, Alkbh6, Sdhaf1, ENSMUSG00000097750, Zfp710,
Cfap161, Mesd, Gm49493, Clns1a, Rsf1os2, Gdpd5, Pgap2, Gm18255, Ppfibp2, Crym, Nupr1, ENSMUSG00000000486, Zfp768, Oat, Gm16764, Ptdss2, Gm31135, Smim19, Slc20a2, Gm45469, B430010I23Rik, 1700061N14Rik, Zfp866, Atp13a1, Gm7943,
Brme1, ENSMUSG00000118643, Gm27169, Cx3cl1, Ciapin1, Coq9, ENSMUSG00000102271, Gcsh, Kcnk1, Zfp266, D630033O11Rik, Nrg4, Lrrc49, Parp16, Herc1, Cox7a2, Bckdhb, Gm36278, ENSMUSG00000094179, ENSMUSG00000094263, ENSMUSG00000097777, Gm47183, Pgk1, 4930444P10Rik, Sdhaf4,
ENSMUSG00000102495, Ptpn18, Cox5b, Vwa3b, Coq10b, ENSMUSG00000103030, Hspd1, Hspe1, Abi2, Sgpp2, Gm29099, Cops9, Slc35f5, Mgat5, Gm28914, Lgr6, Rnf2, Tor1aip2, Gm37049, Gpr161, ENSMUSG00000086350, Gm18036, Plekhg1, Ccn2, ENSMUSG00000087400,
Ptprk, Rnf146, Gm30698, Ccn6, Mir1929, Nus1, Mcu, Gm31763, Fam13c, Cdc34, Polrmt, Stk11, Atp5f1d, Dazap1, Pcsk4, Reep6, Eef2, 1700028I16Rik, Chpt1, Ano4, Gm35696, Ccm2, Tns3, Gm12017, Gm12065,
Asb3, Gpr75, Rpsa-ps4, Pttg1, Adam19, Col23a1, Ppp2ca, Uqcrq, Larp1, Zfp672, ENSMUSG00000087347, Slc47a1, Pelp1, Gm12326, Gm23226, Xaf1, ENSMUSG00000105756, Rilp, Ccnq, Ggnbp2, ENSMUSG00000096205, Mrps23, Dgke, Atp5mc1, Hoxb4,
Mir10a, Rdm1, ENSMUSG00000065767, Hdac5, Mir8101, Amz2, Kcnj16, Mtnap1, Vcf1, Mir3968, Tha1, Cyth1, Fn3k, Pfn4, Fam228b, Gm40271, Zfp996, Asap2, Mir6937, Dtd2, ENSMUSG00000112348, Gm19176, ENSMUSG00000112606, ENSMUSG00000044062, Plekhd1,
D130020L05Rik, Ckb, Gm9742, Gm8784, Gm30239, H1f5, Bphl, Gm47061, ENSMUSG00000113987, Auh, Fgfr4, Pcbd2, Gm48699, Plp2rt, Gm48049, Rarb, Gm48162, Dnah1, Gm49217, Gm49123, ENSMUSG00000115376, Zfp219, Tmem253, Rnaseh2b, Polr3d,
Mir320, Dnajc15, Npr3, Gm5144, ENSMUSG00000097452, Oxr1, Has2os, Tyw2, Dgat1, Zfp7, Gm49527, Mb, Eif3l, Cbx7, Gm8375, Rps19bp1, Gm49487, Sult4a1, ENSMUSG00000109770, Gm49458, Lima1, Gm49494, Gm20564, Letmd1, ENSMUSG00000097827,
Tns2, Hotair, ENSMUSG00000098572, Glis2, ENSMUSG00000087384, Hic2, Gm49573, Arvcf, Magef1, Map3k13, Tra2b, Eif4a2, Gm24440, A230028O05Rik, Spice1, Usp16, Gm49727, 1810053B23Rik, Dyrk1a, Gm49761, Ppp2r1a, Zfp229, Zfp942, Slc26a8, Mapk14,
Kctd20, ENSMUSG00000117080, Gm26885, Gm50336, Zbtb12, Lsm2, ENSMUSG00000073415, D17H6S53E, Gm20522, Enpp4, ENSMUSG00000117217, Tfeb, Gm36201, Gm50091, Gm49970, ENSMUSG00000086287, Gm50392, ENSMUSG00000065145, ENSMUSG00000118002, Rps14, Mbd2, Acaa2, Gm23119, ENSMUSG00000098165, Ctsf,
Uqcc3, Ak3, Ffar4, Gm27042, Ablim1, Eif3a, Gm21060, Optn, Sfmbt2, Crat, Ptpa, Ntmt1, St6galnac4, Or1j9-ps1, Acvr1, Or8u8, ENSMUSG00000083495, Stard9, Spg11, Prom2, Sirpa, ENSMUSG00000074804, Shld1, Tmx4, Gm14210,
Btbd3, Nol4l, Uqcc1, Spata25, Kcnb1, Gm14261, Phactr3, Ca2, Gm43344, Sox2ot, Mccc1, Mccc1os, Mef2d, Pmvk, Ube2q1, 4632404H12Rik, Cdc42se1, Mllt11, ENSMUSG00000105872, Elovl6, Gm35986, Tstd3, Ndufaf4, Rragd, ENSMUSG00000087730,
Ccdc107, Rmrp, Ecpas, Slc31a1, Fkbp15, ENSMUSG00000085627, Elavl2, Jak1, Plpp3, Cyb5rl, Mrpl37, Heyl, Thrap3, Gja4, Bsdc1, Oprd1, Gm28874, Atp5if1, Fgr, ENSMUSG00000101493, Ldlrad2, Lzic, Nmnat1, ENSMUSG00000086949, Steap2,
Kmt2e, 5031425E22Rik, Gm18038, Gm43610, Cenpa, Prr14l, Maea, Tbc1d14, Gm43763, Rbpj, C030018K13Rik, Gm3716, 1700126H18Rik, Srd5a3, Cep135, Gm24524, ENSMUSG00000088474, Lrcol1, E130006D01Rik, Ung, 4930515G01Rik, Rnf10, Oas1g, Ubc, Gm43187,
Baz1b, Tmem120a, Vgf, Muc3a, Mospd3, ENSMUSG00000105408, Gm42504, Ccz1, Gm43029, Slc23a4, Clec2l, Gm43892, Gm19764, Tlx2, Bola3, Gm44236, Trnt1, Edem1, Fancd2os, Tamm41, Gm10420, Mir200c, Mir141, Gm15884, Gm29008,
Ndufa9, Fam234b, Wbp11, Irag2, Lmntd1, ENSMUSG00000063171, Myadm, Tnnt1, Gm36371, Zfp93, Zfp526, Dedd2, Mir1963, Zfp30, Gm28307, Gm17768, Klk1b22, Saa3, Nipa2, ENSMUSG00000087178, Entrep2, ENSMUSG00000087834, Whamm, ENSMUSG00000108628, Ucp2,
Cavin3, Gm45667, Xpo6, Spns1, Gm44516, Dkk4, Kat6a, Gpat4, ENSMUSG00000103925, ENSMUSG00000109237, Gm45817, Gdf15, Gm18001, Palm3, Cc2d1a, Gm19935, Kifc3, Tppp3, Kcng4, Gm27030, Ccsap, Tomm20, ENSMUSG00000111648, ENSMUSG00000111085, Fbxl12,
Ubl5, Kirrel3, Gm48736, Hinfp, Gm47186, ENSMUSG00000074373, 4930448E22Rik, ENSMUSG00000110864, Tmprss5, Fdx1, Acsbg1, Insyn1, Ice2, Lipc, ENSMUSG00000096191, 9330159M07Rik, Gm26611, Tfdp2, Rbp1, ENSMUSG00000103026, Cacna2d2, Ip6k1, 4930535L15Rik, Nktr, Zbtb47,
ENSMUSG00000097820, ENSMUSG00000083518, Sowahd, Styx-ps, Cd99l2, Tsix, Mir672, ENSMUSG00000098104, Ly96, Gsta3, Nabp1, Stradb, Trak2, Eef1b2, Ndufs1, Gm37733, Gigyf2, ENSMUSG00000100908, ENSMUSG00000088371, Agap1, Lrrfip1, Hdac4, Cfap221, Dbi, 3110009E18Rik,
Pm20d1, Gm38067, ENSMUSG00000101549, ENSMUSG00000106377, ENSMUSG00000097113, Niban1, Mpzl1, Creg1, Mael, Psen2, Gm31728, ENSMUSG00000081214, Gm26674, Enpp1, ENSMUSG00000094955, Lims1, Tet1, ENSMUSG00000089835, Ddt, Gm16220, Cstb, Tmem259, Onecut3, Sgta, Nfic,
Fbxo7, ENSMUSG00000097692, Gm17745, Rab3ip, ENSMUSG00000112627, Helb, Slc26a10, Lif, Urgcp, ENSMUSG00000084231, ENSMUSG00000085665, Mat2b, Msantd5, Platr20, Gm12204, ENSMUSG00000093006, ENSMUSG00000086933, Nt5m, Flii, ENSMUSG00000055134, Fxr2, Gm12309, ENSMUSG00000083485, ENSMUSG00000084139, Gm26121,
Mir22hg, Slc13a2, Tmem97, Rab11fip4os2, Hnf1b, ENSMUSG00000098641, ENSMUSG00000104896, Gm11514, Phb1, Mir152, Srcin1, Stat5a, Nags, G6pc3, Gm23645, Cd79b, Tsen54, Caskin2, St6galnac1, Metrnl, Gm48667, Gm47012, ENSMUSG00000096349, Prorp, Psma6,
Lrrc9, Mthfd1, Gm47525, Plekhh1, ENSMUSG00000113303, Gm25486, Ifi27, Tcl1, Gm48890, Amph, H3c11, Mir1983, Nrsn1, E2f3, ENSMUSG00000114491, Adtrp, Gm37238, Cks2, Tut7, ENSMUSG00000114354, Nlrp4f, Zfp640, Mef2c, Mir9-2, ENSMUSG00000102969,
Bhmt, Aggf1, ENSMUSG00000114332, Marveld2, Ankrd55, Isl1, Nnt, ENSMUSG00000116207, ENSMUSG00000089785, Plau, Vdac2, Polr3a, Gm47907, Hesx1, Uqcc5, Ankrd28, Ncoa4, Fbxo34, Gm41148, Gm35360, Ear-ps5, Ajuba, Irf9, Defb42, Tmtc4,
Selenop, Gm2150, ENSMUSG00000115093, Eny2, Nudcd1, Rnf139, Gm49356, Lynx1, Mroh1, Atf4, Srebf2, Gm49173, Rhebl1, Slc4a8, Cdip1, Septin12, Gm38619, Mapk1, 4930588K23Rik, Mrpl40, Hira, ENSMUSG00000083853, Nrros, Gm49735, Mrpl39,
Hunk, Prdm15, Zfp598, Syngr3, Gm53009, Rab44, Rnf8, ENSMUSG00000098374, ENSMUSG00000117376, ENSMUSG00000118382, Ly6g6c, Ppp1r18, H2-T10, ENSMUSG00000092277, Zfp57, ENSMUSG00000106418, Nudt12, Mtcl1, Myl12a, Gm50044, Mpp7, Ankrd29, Rprd1a, Gm22788, Gm50199,
Wdr55, Eif1a, Dctn4, Gm37643, 4930503L19Rik, Stard6, Katnal2, ENSMUSG00000089744, Fbxo15, Brms1, Rin1, Gm52998, Slc3a2, Ptar1, A930007I19Rik, Gm47735, Gm50112, Myof, Mrpl43, Twnk, Usp6nl, ENSMUSG00000118578, Gm13220, Gm13261, Dipk1b,
ENSMUSG00000076364, Pierce1, Abl1, Gm13427, LOC139307843, St6galnac6, Gm43760, Lhx6, Kynu, Gm13593, Scn1a, ENSMUSG00000085386, Phospho2, Cfap210, ENSMUSG00000088066, ENSMUSG00000084791, ENSMUSG00000105724, Gm13807, Api5, Fjx1, Them7, Gm26505, Slc27a2, Ebf4, Oxt,
Fermt1, Gm14209, Mkks, Slx4ip, Gm56450, Gm26165, Gm11688, Zfp133-ps, Srxn1, Sox12, Snta1, Gm14225, Rab5if, 1700060C20Rik, Ppp1r16b, Sulf2, Gm14267, Tpd52l2, Slc2a2, Gm2979, Zmat3, Ndufc1, Gm42607, Rnf13, Lekr1,
Rapgef2, 6430573P05Rik, Etv3l, ENSMUSG00000077085, Gm22581, Gm42783, Cyb561d1, Extl2, Slc30a7, Manba, Msh4, Smim8, Platr9, Ndufb6, Sigmar1, Msantd3, Pgap4, Slc44a1, Hdhd3, ENSMUSG00000110373, Gm13273, ENSMUSG00000086096, Ttc22, Faah, Lrrc41,
Uqcrh, Tmem69, Mpl, 1700125G02Rik, Gpr3, E2f2, ENSMUSG00000066178, Eif4g3, 4930515B02Rik, Tmem82, Dnajc11, Fastk, Fam193a, Gm43795, Cxcl3, Pkd2, Zfp644, Gm28039, Atp5me, ENSMUSG00000118523, Srrm4os, Gm43274, Acad12, Orai1, ENSMUSG00000106555,
Rimbp2, Mir7033, ENSMUSG00000086220, Gm43012, Ndufb2, Gm16272, Hottip, ENSMUSG00000099173, ENSMUSG00000099229, Rpia, Gm44202, ENSMUSG00000088849, Gm43917, Gm28719, Fgd5, Gm44107, Mir7661, B4galnt3, Eno2, Tpi1, Gm10415, St8sia1, ENSMUSG00000085414, Ndufa3, Isoc2b,
Rasl2-9, Gm45841, Zfp446, Nova2, Relb, Gsk3a, Pak4, Ech1, Zfp383, Capns1, Gm29439, Scn1b, Pop4, Gm28453, Aspdh, 0610005C13Rik, Nav2, Mphosph10, Mcee, Gm39027, Gm29295, Hddc3, Sec11a, Gm45838, Vmn2r-ps81,
Gm44996, Rps3, Snord15a, Atg16l2, Trim66, Zfp143, Plekha7, Acsm4, Prrt2, Sephs2, Fam53b, ENSMUSG00000110026, Glrx3, Echs1, Tnnt3, Tpcn2, Mcf2l, Gas6, Nkx6-3, Sfrp1, Fgfr1, 2310008N11Rik, Gm35021, ENSMUSG00000064508, Aga,
Rab3a, Gypa, Gipc1, Cacna1a, Nod2, Ca7, Ciao2b, Rpl10-ps2, ENSMUSG00000076382, Klhl36, Fbxo31, ENSMUSG00000097812, Spg7, Tmed1, Ecsit, Zfp599, Gm39307, Opcml, Aplp2, Slc37a2, Gm48081, Tbcel, A030010E16Rik, Arhgap20, Bbs4,
Fem1b, Ciao2a, Gm27211, Wdr72, ENSMUSG00000084703, ENSMUSG00000095772, 9430037G07Rik, Cldn18, Trf, Twf2, Manf, ENSMUSG00000090207, 6430571L13Rik, Prkar2a, Golga4, Prickle3, Zic3, Trmt2b, Rs1, Smap1, Mob4, Sumo1, Zfp142, Bcs1l, Slc19a3,
Ankmy1, Gm28086, Ing5, Ccdc93, Tmcc2, Optc, Tnni1, Nr5a2, Aspm, Hmcn1, 4930523C07Rik, ENSMUSG00000104111, Cnih3, ENSMUSG00000104394, Esrrg, Lpgat1, Ncoa7, Amd1, BC048559, Prep, Reep3, Gm48021, Mmp11, ENSMUSG00000112652, Timm13,
Gm16104, Gm26357, Gm47725, Srgap1, Pes1, Cabp7, Ehbp1, Dema1, Insyn2b, Sox30, Gm39822, Galnt10, Snap47, Jmjd4, ENSMUSG00000084273, Akap10, Rangrf, Mink1, Pimreg, Gm12329, ENSMUSG00000064540, Snord4a, Poldip2, Vma12, Rhot1,
Taf15, Scpep1, Hoxb1, Prr15l, Socs7, Rara, Vps25, Dcakd, Cpsf4l, Cd300c, Smim5, ENSMUSG00000087064, Mrpl12, Narf, Slc66a3, Atp6v1c2, Gm49957, Immp2l, ENSMUSG00000088389, Gm33929, Mlh3, ENSMUSG00000113830, ENSMUSG00000101814, 2810429I04Rik, Gm47487,
Gm48017, ENSMUSG00000089624, Uqcrfs1, Ssr1, Gm48344, Tmed9, Gm35333, ENSMUSG00000113504, Gm48228, Zfp998, Gm48000, Mrpl36, Gm49762, Lhfpl2, F2rl1, Ccdc125, Cwc27, Srek1ip1, Gm15286, Mrps16, Chchd1, ENSMUSG00000097577, Gm53003, Gm2791, Gm48939,
4931414P19Rik, Xpo4, Neil2, Tdh, Rp1l1, Esco2, Ephx2, Ebf2, ENSMUSG00000093744, Fhip2b, Gm18147, Gm49542, Gm48996, Gm6330, ENSMUSG00000094704, Vps13b, Fbxo43, Ncald, Zfp572, Gm17189, ENSMUSG00000116287, Gm49406, Pmm1, ENSMUSG00000098901, ENSMUSG00000116219,
Cpt1b, Fkbp11, Nckap5l, Larp4, ENSMUSG00000100084, Mir6961, Acvrl1, Atp5mc2, Mir688, Smim22, Gm10343, Yars2, Top3b, Vpreb1a, Dgcr6, Prodh, Dgcr8, Rfc4, ENSMUSG00000116733, Gm20040, Gm536, Iqcg, Rpl35a, Btla, Tagln3,
ENSMUSG00000097896, Mir155hg, Bace2, Ccr6, ENSMUSG00000117049, Flywch1, Noxo1, Gfer, Rnf151, Igfals, Dusp1, Phf1, ENSMUSG00000117007, Pde9a, U2af1, Gm49999, ENSMUSG00000097305, Rps28, Lst1, Gabbr1, Or11a4, Gm49805, Vegfa, Apobec2, Plin5,
Crb3, Tgif1, Galnt1, Eif4ebp3, Pcdhga6, Stk32a, Lvrn, Dmxl1, ENSMUSG00000092866, Camk2a, Tcf4, Rad9a, Gm30082, ENSMUSG00000117718, Rhod, A930001C03Rik, Sptbn2, Actn3, ENSMUSG00000043488, Neat1, ENSMUSG00000098974, ENSMUSG00000098986, Cdca5, Zfpl1, Gm32081,
ENSMUSG00000087783, Slc25a28, BC037704, Nt5c2, Tcf7l2, Gm37520, Gad2, Pdss1, ENSMUSG00000069136, Kyat1, Phyhd1, 1700001O22Rik, Ciz1, ENSMUSG00000087635, Ttll11, Gm13474, Pkp4, Wdsub1, Sp9, Zfp385b, Selenoh, Mir130a, 4930443O20Rik, ENSMUSG00000075036, Lmo2,
Gm13887, BB218582, ENSMUSG00000099470, Zfp661, AI847159, Smox, Dlgap4, 4930405A21Rik, Ncoa5, Ncoa3, Gm11464, Gm11467, ENSMUSG00000077698, 1110018N20Rik, 1700010B08Rik, Rbbp8nl, Pex2, Mir124-2hg, Pde7a, 1700112D23Rik, Eif5a2, Fgf2, ENSMUSG00000105258, Gm42899, Supt20,
Rorc, Gm38411, Tuft1, ENSMUSG00000085250, Itga10, Cd160, Gm42538, Slc16a1, Strip1, ENSMUSG00000078604, Cyp2u1, ENSMUSG00000097761, Ppa2, Gm43254, Dnajb14, ENSMUSG00000105407, Gm43576, Wwp1, Mdn1, Pnrc1, Aptx, Arhgef39, Zcchc7, Ccdc180, Trim14,
Gm16731, Txn1, Slc31a2, Ambp, Gm11266, Zdhhc21, Gm11248, Gm22100, Txndc12, Gm29434, ENSMUSG00000028700, Ago3, Smim12, Gm12947, ENSMUSG00000073753, Pum1, ENSMUSG00000077323, Gm28872, Stx12, Gm13033, Tmem222, Kdf1, Gm12982, ENSMUSG00000085002, 1700029M20Rik,
Luzp1, Mul1, Camk2n1, Klhdc7a, Mir2139, Clcnka, ENSMUSG00000086061, Vps13d, Hes3, Lrrd1, Gm15730, Dpp6, Sh3tc1, D5Ertd579e, Adamts3, Cdkl2, Slc8b1, Tmem116, Adam1b, ENSMUSG00000104999, Tmem120b, Cdk2ap1, Rilpl1, ENSMUSG00000105271, Kctd7,
ENSMUSG00000088972, Rasa4, Mdfic, Gpr37, Irf5, Strip2, 2610300M13Rik, Mad2l1, Mrpl35, 1700009C05Rik, ENSMUSG00000106784, Gmcl1, Gm44036, Gm20426, Tmem43, Chchd4, Mitf, Slc6a11, Wnt5b, Tigar, 2310001H17Rik, Gabarapl1, ENSMUSG00000097675, Sspn, Med21,
Stk38l, Tnni3, Ccdc106, Gm15510, Dact3, Bcam, Gm26600, Samd4b, Catsperg1, Tmem147, Tmem147os, Etfb, Etfbl, Gm44707, Gm44895, Gm44627, Blm, Platr32, Btbd1, Tm6sf1, Gm44723, Prcp, Capn5, Map6, Gm26705,
ENSMUSG00000109171, Thumpd1, Ldaf1, Cln3, Srcap, Trim72, ENSMUSG00000087530, Plekha1, ENSMUSG00000086108, Ifitm1, Tspan32os, Mcemp1, ENSMUSG00000109772, Gm24735, Gm30692, Kcnu1, Gm45251, Got1l1, Trmt9b, Dlc1, Tmem161a, Ano8, Jak3, Fcho1, Rab8a
